MYPOP (Myb related transcription factor, partner of profilin)
Homo sapiens, ChEA3 tissue library, circulatory

Content: genes co-expressed with the factor in samples of this tissue

Co-expressed genes (300):
ZBTB45, MED25, VPS9D1, CAMTA2, GNB3, NLGN2, ZDHHC8, DNAJC30, ZNF580, CEL, ZNF444, TMEM240, SAXO4, DUSP8P5, SPHK2, PIGZ, LRFN3, MAP2K7, MINK1, CTXN1, ZNF575, MMP25, ZDHHC1, CC2D1A, CBARP,
SCNN1D, RP11-274B21.4, AC112497.1, FAM167B, SEMA4G, ENTREP3, ZNF513, RP11-274B21.3, MOSPD3, EVI5L, TEPSIN, THAP8, PCGF2, TMCC2, CFAP184, SGSH, RNF208, CTA-963H5.5, DXO, HSD17B1P1, SLC33A2, MAPK7, TUBG2, TMEM259, MAP3K10,
FBXL9P, ZNF865, ABCG4, TMEM256-PLSCR3, PANX2, TNFSF12, SLC16A13, ZGLP1, C19orf81, FAM234A, GRN, INCA1, PCSK4, OCEL1, TRPV4, AC018755.16, SPPL2B, SPATC1L, SAMD10, ZNF524, CMTM1, RFNG, ACBD4, HCFC1R1, C11orf68,
ENGASE, NACAD, ZMIZ2, DUX4L50, SH2B1, G6PC3, GGN, TSPEAR, KAT2A, PLD3, DLG4, USP21, NAT14, FAM53A, MIR1199, ALOX12, IL32, TMEM184B, SLC4A11, FIZ1, CFAP119, CCDC61, SUFU, RP11-599B13.6, CLEC4GP1,
TSC22D4, FAM3D, HSD17B1, GGA3, CHST14, FAM171A2, AC129492.1, TRIM46, CLDN15, IGSF23, MED15, TMEM143, TMEM175, ATAT1, CTC-281F24.5, DNAJC4, HOXB8, CERS1, NPDC1, TCF15, SHISA4, ABHD8, ANO8, RP11-989E6.13, CYSRT1,
FBXW9, GPAA1P1, RP11-34P13.16, NCKAP5L, TSNAXIP1, SUMO2P17, NYAP1, TBC1D3D, TMEM94, RGS11, SLC9A5, TRIM74, HCG4P3, RP11-302M6.4, BORCS8-MEF2B, WIZ, MARK4, CTD-2135J3.4, RAB5C, CCDC183, ZNF692, NDOR1, LMTK3, BORCS6, SLC45A1,
CHAD, IDUA, CARD9, TRIM62, FKRP, SPACDR, ZNF775, SLC9A1, ZSWIM9, TBC1D17, NME4, SLC38A12, GAA, BAHD1, BCORL1, FOXA1, CSNK1D, MADCAM1, EFNA4, SLC25A35, MPND, GAMT, ZNF579, F8A2, PGLS,
CHMP6, UBALD1, SCAF1, SCAMP4, CCDC106, LRRC75B, RAI1, WBP2, RP11-5A19.5, CACNB1, TBKBP1, PAK4, NAGLU, SHARPIN, MEN1, ZBTB12, MEF2B, SDF4, RP11-290H9.2, ADAMTS13, JMJD7, ZNF428, HOXB6, EPN1, TMEM150A,
MGAT5B, LRRC20, RP11-540D14.8, GLI4, DTX2P1, ARSA, MAN2B1, RP11-793H13.10, C11orf91, MAP7D1, GIPC1, RP11-34P13.15, OSBPL7, PDLIM7, MBOAT7, INO80B, SRC, ZNF219, FRS3, COASY, URAHP, FOXO6, P3H3, DAGLA, DNAAF19,
PEX11G, HDAC10, TPBGL, USP20, ATP6AP1, GPR137, HSD11B1L, AC004754.3, RAB11B, CDK2AP2P2, XKR8, SSR4P1, ACSF2, SPATA20, ACADVL, PLXNB3, PHC1P1, PPP1R35, ZNF837, PHOSPHO1, HBQ1, RP13-104F24.3, ZBTB7B, FAAP100, ATP6V0A4,
NAA60, RELL2, GJD3, SLC26A11, RRAS, ARMC7, PGAP6, UCN, MIER2, RFX1, TOR4A, RP11-178C3.8, KLHDC9, AC003682.17, MCOLN1, GDPD3, HES7, INF2, RP4-669L17.8, TOLLIP, BAX, BBC3, GDF1, SLC39A13, ZNHIT2,
ZNF653, RP11-229P13.27, NAT9, LRCH4, APLN, RHOG, AC145212.2, SAP25, VPS37D, TGFB1, RP11-216L13.17, WDR24, MAP1LC3A, TBC1D3, AC006987.6, CCDC154, C17orf67, PRR14, PHETA1, TMEM79, SGSM3, ZNF768, CPTP, RP11-565P22.6, PTOV1
